# equatorial microtubule organizing center (GO:0000923)

Organism: Homo sapiens
Source: miEAA, GO Annotations indirect mature

microRNAs (39):
- hsa-miR-18a-3p
- hsa-miR-26a-5p
- hsa-miR-484
- hsa-miR-4465
- hsa-miR-7156-5p
- hsa-miR-6749-3p
- hsa-miR-2117
- hsa-miR-3065-5p
- hsa-miR-3152-5p
- hsa-miR-3646
- hsa-let-7b-5p
- hsa-miR-26b-5p
- hsa-miR-500a-5p
- hsa-miR-2116-3p
- hsa-miR-483-3p
- hsa-miR-7-2-3p
- hsa-miR-6829-3p
- hsa-miR-193b-3p
- hsa-miR-5697
- hsa-miR-4273
- hsa-miR-24-3p
- hsa-miR-192-5p
- hsa-miR-92a-3p
- hsa-miR-1297
- hsa-miR-16-5p
- hsa-miR-668-3p
- hsa-miR-4699-3p
- hsa-miR-25-3p
- hsa-miR-21-5p
- hsa-miR-4774-3p
- hsa-miR-215-5p
- hsa-miR-6791-3p
- hsa-miR-7-1-3p
- hsa-miR-324-5p
- hsa-miR-6778-3p
- hsa-miR-320a-3p
- hsa-miR-6836-3p
- hsa-miR-1252-3p
- hsa-miR-335-5p
